Set: GNA12
Species: Homo sapiens
Database: Harmonizome dataset Pathway Commons Protein-Protein Interactions
Description: guanine nucleotide binding protein (G protein) alpha 12.  (NCBI Entrez Gene Database, 2768)
Link: http://www.ncbi.nlm.nih.gov/gene/2768
Set type: interacting protein
Association: protein-protein associations from low-throughput or high-throughput protein-protein interaction data
Measurement: association by data aggregation

Genes (405):
COPG2 ARHGEF2 DNM3 CAPN2 RASA2 TRIP13 GART SQOR CAMK2D PLOD1 PRMT5 ACTG2 GMPS EIF3B PRKCE ZMPSTE24 HARS1 DARS1 MARS1 ATP6V1A ARHGAP4 ACTN3 AP2B1 ATL3 RRM1
FAR1 PCBP1 NOMO1 SMARCB1 CAND1 BUB3 MTA2 MYH9 PSMD1 RPLP0 PHGDH ATG7 HSPD1 EIF4A1 EIF3D EIF4G1 PPA2 HSP90AA1 PLAA DRD5 TNPO2 SRPRA SLC1A5 WDR77 CTNND1
PTK2B COPE AARS1 SEC63 SLC25A24 PSMC6 IPO8 IARS1 ERGIC3 NIBAN1 CYRIB ATP1A3 ACLY CYFIP2 CTNNB1 ACTN1 TEC CLGN DHCR7 GNA13 ERLIN1 CANX GARS1 CDC42 KARS1
RBBP4 XPO1 DNAJC9 APEH HSP90B1 CAT ARHGEF28 HSP90AB2P ATP2A3 CYFIP1 SFXN3 CNOT3 ATP6V1B2 PSMC3 M6PR SCFD2 IDH2 PAICS KIF5C DNAJA2 MOGS STXBP2 XRCC6 ATP5F1B DYNC1I2
PSMD3 PSMC5 GNB3 GFPT1 XPO7 LPAR1 PPP2CB ABCD1 DNAJA1 PRKACA CCT3 USP15 PSMD7 AKAP13 RPS6KA3 TRIM28 MCM6 PABPC1 PPP2R2A PPP1CB DYNC1LI2 ATAD1 SCAMP3 KHSRP LRPPRC
SCCPDH ALDH18A1 BABAM2 NUCLEOLIN PSMD2 KIF5B ALDH1L2 CCT5 RHOA FASN CARS1 ATP2A1 IPO5 PDHA1 S1PR4 KTN1 APP GNB1 DNM1 SLC25A12 SLC7A5 SURF4 PRMT1 NONO PDHB
ABCC1 MYO1E ITGB2 HSP90AA2P OGDHL GNAI1 EXOC5 PRKAG1 PRKCD AP3B1 ACTN2 PDIA6 CTNNA1 MCM2 TECR SLC3A2 XRCC5 NAPA XPO4 ATP1A1 KCTD12 TUFM HNRNPM DNM1L ACOT8
DOCK8 ARAF NCKAP1L SEC23B PPP2R1A RHOC PABPC3 PPT1 PABPC4 HSP90AA4P GNAS GRK3 CUL4B BTK UBA7 MAX ATP2B3 ATP4A HAT1 AP1B1 ARHGEF12 PDCD6IP PRKACB IMMT EIF4A2
PPP1CA ARHGEF1 TUBAL3 RPS6KA2 AGPAT5 MAP3K5 CORO7 KLC1 NCAPG CXCL12 PSMD6 ALDH2 CCT2 DHX15 TUBB1 XPOT CSE1L CCT6A CNOT10 HSP90AB4P SLC25A13 ATXN10 FKBP8 ATAD3A MAPK1
HADHB MSH2 TBXA2R ILKAP RAC1 PSMD13 DHX9 SYNCRIP GNAQ PLS1 VPS35 GRK2 AFG3L2 HNRNPH1 CDH1 CPSF6 PCBP2 LMAN2 ELMO2 PLIN3 VARS1 FAF2 CYRIA PRR4 PSMD11
STAT3 GNAL CUL4A VCP TPP1 AIMP1 RHOB SUMO1 AHCY BZW2 ATP1A2 ACTB ACTG1 CPT1A CSTF3 TSHR VDAC2 IL3RA IMPDH2 HADHA GNA11 TUBB3 ARHGEF11 CLTC EIF4G3
CDH2 HNRNPD EFTUD2 ESYT1 F2R TARS1 ESR1 ARHGEF7 CDH15 PFKP RPS6KA1 IPO9 HEATR3 ZWILCH COPB2 CARD9 WASHC5 EIF3F XRCC4 DDOST RNPEP GFPT2 CKAP4 TNPO1 NDUFS1
DPYSL2 ERLIN2 LPCAT2 POLD1 ALAD UBC PPP5C MYC CSDE1 NCSTN CTPS2 UQCRC2 SCYL1 LPCAT1 KPNB1 UBA1 RNH1 GNAO1 ATP6V1H DHCR24 TUBB8 LCP1 PSMD12 DLST PRKDC
CAPZA1 PLS3 FDFT1 TRAP1 ATAD3C CCT7 SF3A1 PRKCB IDH1 COPB1 ATP2B2 SART3 ATP2A2 ESYT2 TUBB4A CXCR4 UBE3C ATP1A4 ADK LRRC8C CHI3L1 CDC37 CNOT11 CTPS1 ATP2B1
GNAI2 ACTN4 DCTN2 IPO7 HNRNPR NSF LARS1 SH3BP1 QARS SERPINB8 NEK9 NRDC TMPO OTULINL HSP90AB1 PPP1CC TIMM50 HSPA9 DDB1 MYO1F SDHA EEF1G IKBKB KIF5A GNAI3
SUN2 RARS1 CCT8 COPA PRKCA IKBIP EEF2 PSMC4 GALK1 SERPINH1 LRRK2 GNAT3 BAG6 EIF3H CAP1 LANCL1 DNM2 COPG1 EEF1D IKBKG OGDH OPLAH ATP2B4 S1PR5 PCK1
OLA1 COLGALT1 MCM4 PFKL PSMD14
